Relations of Homo sapiens EPRS1 in curated interaction databases, through Pathway Commons

EPRS1 interacts with AAR2 (BioGRID) [PMID 28515276]; ABCB7 (BioGRID) [PMID 26344197]; ABCC6 (BioGRID) [PMID 29704455]; ACE2 (BioGRID) [PMID 36057605]; ACO2 (BioGRID) [PMID 27684187]; ACTB (BioGRID) [PMID 35831314]; ACTC1 (BioGRID) [PMID 30890647]; ACTN4 (BioGRID) [PMID 35831314]; AGO1 (IntAct) [PMID 17932509]; AGO2 (IntAct/BioGRID) [PMID 17932509, 35831314]; AGR2 (BioGRID) [PMID 30575818]; AHCY (IntAct) [PMID 28877994]; AHSA1 (BioGRID) [PMID 26344197]; AIMP1 (IntAct/BioGRID/HPRD) [PMID 12729910, 22939629, 26344197, 28514442, 33961781, 35831314]; AIMP2 (BIND/IntAct/DIP/BioGRID/HPRD) [PMID 9878398, 10913161, 12729910, 15479637, 18695251, 22939629 and 4 more]; AMOTL1 (HPRD) [PMID 16055720]; ANLN (BioGRID) [PMID 31586073]; AP1B1 (BioGRID) [PMID 35831314]; AP1M1 (BioGRID) [PMID 35831314]; AP2M1 (BioGRID) [PMID 35831314]; ARAF (BioGRID) [PMID 29777862]; ARHGAP1 (BioGRID) [PMID 35831314]; ARID1A (HPRD) [PMID 16055720]; ARL4D (IntAct/BioGRID/HPRD) [PMID 16169070]; ASNS (BioGRID) [PMID 22939629, 26344197].
EPRS1 interacts with ATAD3B (BioGRID) [PMID 26344197]; ATG12 (IntAct) [PMID 17353931]; ATG13 (BioGRID) [PMID 35271311]; ATP1A1 (BioGRID) [PMID 35681168]; ATP6V1B2 (BioGRID) [PMID 22939629]; ATXN2 (BioGRID) [PMID 35831314]; ATXN3 (BioGRID) [PMID 30455355]; AURKA (BioGRID) [PMID 23443559]; AXL (IntAct/BioGRID) [PMID 35384245]; BAG2 (IntAct) [PMID 18457437]; BAG5 (BioGRID) [PMID 32850835]; BAP1 (BioGRID) [PMID 35446349]; BCAR1 (IntAct) [PMID 28007913]; BET1 (IntAct/BioGRID) [PMID 29568061]; BIRC3 (BioGRID) [PMID 30948266]; BRAF (BioGRID) [PMID 27684187]; BRCA1 (BioGRID) [PMID 26831064]; BRD4 (BioGRID) [PMID 31239290]; BTG3 (IntAct) [PMID 35914814]; C1orf131 (BioGRID) [PMID 26472760]; CAD (BioGRID/HPRD) [PMID 16055720, 26344197]; CANX (BioGRID) [PMID 26344197]; CAP1 (BioGRID) [PMID 35831314]; CAPN1 (BioGRID) [PMID 35831314]; CAPRIN1 (BioGRID) [PMID 35271311].
EPRS1 interacts with CAPZB (BioGRID) [PMID 35271311]; CARM1 (BioGRID) [PMID 35831314]; CCDC8 (BioGRID) [PMID 24711643]; CCNF (BioGRID) [PMID 36114006]; CCT5 (BioGRID) [PMID 35831314]; CCT6A (BioGRID) [PMID 35831314]; CCT7 (BioGRID) [PMID 35831314]; CCT8 (BioGRID) [PMID 35831314]; CD274 (BioGRID) [PMID 36376293]; CDC34 (BioGRID) [PMID 29564676]; CDC42 (BioGRID) [PMID 22863883, 31478661]; CDC73 (BioGRID) [PMID 27462432]; CDK2 (BioGRID) [PMID 21319273]; CDK5 (IntAct/DIP) [PMID 21220307]; CDK5R1 (DIP) [PMID 21220307]; CEP63 (IntAct) [PMID 35709258]; CFDP1 (HPRD) [PMID 16055720]; CFTR (IntAct/BioGRID) [PMID 26618866, 29924966, 31324722, 36012204]; CHD3 (BioGRID) [PMID 28977666]; CHD4 (BioGRID) [PMID 28977666]; CHMP4B (BioGRID) [PMID 31586073]; CHMP4C (BioGRID) [PMID 31586073]; CHTF18 (HPRD) [PMID 16055720]; CIAPIN1 (BioGRID) [PMID 26344197]; CLGN (BioGRID) [PMID 26344197].
EPRS1 interacts with CLTCL1 (BioGRID) [PMID 26344197]; CMYA5 (BioGRID) [PMID 22863883]; CNBP (BioGRID) [PMID 35831314]; COMTD1 (BioGRID) [PMID 26186194, 33961781]; COPS5 (IntAct/BioGRID) [PMID 21145461]; COQ2 (IntAct/BioGRID) [PMID 29128334]; CP (BIND) [PMID 15479637]; CPSF1 (HPRD) [PMID 16055720]; CPSF6 (HPRD) [PMID 16055720]; CRY1 (BioGRID) [PMID 25756610]; CRY2 (BioGRID) [PMID 25756610]; CTNNA1 (BioGRID) [PMID 35831314]; CTSL (BioGRID) [PMID 34709727]; CTTN (IntAct) [PMID 28877994]; CUL1 (IntAct/BioGRID) [PMID 21145461]; CUL2 (BioGRID) [PMID 35831314]; CUL3 (IntAct/BioGRID) [PMID 21145461, 35563538, 35831314]; CUL4A (BioGRID) [PMID 35831314]; CUL4B (BioGRID) [PMID 35831314]; CUL5 (BioGRID) [PMID 35831314]; CUL7 (BioGRID) [PMID 24711643]; CYLD (BioGRID) [PMID 27591049]; DARS1 (BioGRID/HPRD) [PMID 10913161, 12729910, 22939629, 26344197, 35831314]; DDRGK1 (BioGRID) [PMID 32807901]; DDX3X (HPRD) [PMID 16055720].
EPRS1 interacts with DDX42 (BioGRID) [PMID 22939629]; DDX5 (BioGRID) [PMID 22939629, 35831314]; DHX15 (BioGRID) [PMID 35831314]; DHX30 (HPRD) [PMID 16055720]; DHX9 (BioGRID) [PMID 35831314]; DIAPH1 (HPRD) [PMID 16055720]; DLAT (BioGRID) [PMID 31536960]; DLD (IntAct/BioGRID) [PMID 29128334]; DLST (IntAct/BioGRID) [PMID 29128334]; DOT1L (BioGRID) [PMID 35850772]; DPYSL2 (BioGRID) [PMID 35831314]; DSP (BioGRID) [PMID 35831314]; DTX4 (IntAct/BioGRID) [PMID 30021884]; DUS2 (HPRD) [PMID 15994936]; DUX4 (IntAct/BioGRID) [PMID 26816005]; DZIP3 (BioGRID) [PMID 32460013]; E2F1 (IntAct) [PMID 34591642]; ECT2 (BioGRID) [PMID 31586073]; EEF1D (IntAct/BioGRID) [PMID 20195357]; EEF1E1 (BioGRID/HPRD) [PMID 12729910, 22939629, 26344197, 35831314]; EEF1G (BIND) [PMID 11829477]; EFTUD2 (BioGRID) [PMID 28515276]; EGFR (BioGRID) [PMID 23956138]; ELOB (BioGRID) [PMID 22863883]; EMC2 (BioGRID) [PMID 27342126].
EPRS1 interacts with EMC4 (BioGRID) [PMID 27342126]; EMC9 (BioGRID) [PMID 35271311]; ENY2 (BioGRID) [PMID 35271311]; ERO1A (BioGRID) [PMID 35831314]; ESR1 (IntAct/BioGRID) [PMID 20348541, 25604459, 33731348]; ESR2 (IntAct/BioGRID) [PMID 25604459, 29509190]; ETS1 (IntAct) [PMID 20195357]; EZH2 (BioGRID) [PMID 24457600, 36517590]; FAF1 (BioGRID) [PMID 28443643]; FASN (BioGRID) [PMID 35831314]; FBP1 (BioGRID) [PMID 32041737]; FBXO43 (BioGRID) [PMID 34645483]; FBXO6 (BioGRID) [PMID 22268729]; FBXO7 (BioGRID) [PMID 27503909]; FBXW11 (BioGRID) [PMID 25515538]; FBXW7 (BioGRID) [PMID 33658012]; FGFR3 (IntAct) [PMID 34591642]; FLNA (BioGRID) [PMID 35831314]; FLNB (BioGRID) [PMID 35831314]; FLNC (BioGRID) [PMID 35831314]; FN1 (BioGRID) [PMID 19738201]; FZR1 (BioGRID) [PMID 33306668]; G3BP2 (BioGRID) [PMID 35271311]; G6PD (BioGRID) [PMID 35831314]; GABARAPL2 (IntAct) [PMID 20562859].
EPRS1 interacts with GAPDH (BioGRID) [PMID 35831314]; GARS1 (BioGRID) [PMID 22939629, 26344197, 35831314]; GLB1 (BioGRID) [PMID 35831314]; GLDC (BioGRID) [PMID 34244482]; GLE1 (BioGRID) [PMID 32460013]; GRWD1 (BioGRID) [PMID 29991511]; GSTM3 (BioGRID) [PMID 35831314]; H2AC4 (BioGRID) [PMID 27248496]; H2AC8 (BioGRID) [PMID 27248496]; H2BC21 (IntAct/BioGRID) [PMID 30021884]; H2BC3 (BioGRID) [PMID 27248496]; H3-4 (IntAct/BioGRID) [PMID 30021884]; H4C1 (BioGRID) [PMID 27248496, 30804502]; H4C11 (BioGRID) [PMID 27248496, 30804502]; H4C12 (BioGRID) [PMID 27248496, 30804502]; H4C13 (BioGRID) [PMID 27248496, 30804502]; H4C14 (BioGRID) [PMID 27248496, 30804502]; H4C15 (BioGRID) [PMID 27248496, 30804502]; H4C16 (BioGRID) [PMID 27248496, 30804502]; H4C2 (BioGRID) [PMID 27248496, 30804502]; H4C3 (BioGRID) [PMID 27248496, 30804502]; H4C4 (BioGRID) [PMID 27248496, 30804502]; H4C5 (BioGRID) [PMID 27248496, 30804502]; H4C6 (BioGRID) [PMID 27248496, 30804502]; H4C8 (BioGRID) [PMID 27248496, 30804502].
EPRS1 interacts with H4C9 (BioGRID) [PMID 27248496, 30804502]; HACD3 (BioGRID) [PMID 31536960]; HDAC4 (BioGRID) [PMID 27684187]; HDAC5 (BioGRID) [PMID 21081666]; HDAC6 (BioGRID) [PMID 35676659]; HECTD1 (BioGRID) [PMID 29511261]; HEXIM1 (BioGRID) [PMID 29845934]; HMGCS1 (BioGRID) [PMID 35831314]; HNRNPA1 (BioGRID) [PMID 35831314]; HNRNPA2B1 (BioGRID) [PMID 35831314]; HNRNPAB (BioGRID) [PMID 35831314]; HNRNPD (BioGRID) [PMID 35831314]; HNRNPH1 (BioGRID) [PMID 35831314]; HNRNPK (HPRD) [PMID 16055720]; HNRNPL (BioGRID/HPRD) [PMID 16055720, 35831314]; HNRNPM (BioGRID) [PMID 35831314]; HNRNPR (BioGRID) [PMID 35831314]; HNRNPU (BioGRID/HPRD) [PMID 16055720, 35831314]; HSCB (IntAct/BioGRID) [PMID 24606901, 28380382]; HSD17B4 (BioGRID) [PMID 31536960]; HSF1 (BioGRID) [PMID 35831314, 36339263]; HSP90AA1 (IntAct/BioGRID/HPRD) [PMID 10913161]; HSPA1A (BioGRID) [PMID 35831314]; HSPA1B (BioGRID) [PMID 35831314]; HSPA5 (BioGRID) [PMID 35831314].
EPRS1 interacts with HSPA7 (BioGRID) [PMID 35831314]; HSPA8 (BioGRID) [PMID 27684187, 35831314]; HSPA9 (BioGRID) [PMID 35831314]; HSPD1 (BioGRID) [PMID 35831314]; HUNK (IntAct) [PMID 35914814]; HUWE1 (BioGRID) [PMID 25147182]; IARS1 (IntAct/BioGRID/HPRD) [PMID 9556618, 10913161, 11142386, 12729910, 22863883, 22939629 and 5 more]; IDH3A (BioGRID) [PMID 26344197]; IGF2BP3 (BioGRID) [PMID 22863883]; IKBKB (IntAct) [PMID 14743216]; IKBKE (IntAct/BioGRID) [PMID 17353931]; ILF2 (BioGRID) [PMID 35831314]; ILF3 (BioGRID) [PMID 31536960, 35831314]; IPO9 (BioGRID) [PMID 26344197]; ISG15 (BioGRID) [PMID 33024031]; ITFG1 (BioGRID) [PMID 25437307]; ITGA4 (BioGRID) [PMID 22623428]; JUN (IntAct) [PMID 25609649]; KARS1 (IntAct/DIP/BioGRID/HPRD) [PMID 12729910, 21220307, 22386318, 22751010, 22939629, 26344197 and 4 more]; KCTD9 (BioGRID) [PMID 36055981]; KDSR (BioGRID) [PMID 26344197]; KIAA1549 (BioGRID) [PMID 27684187]; KIF14 (BioGRID) [PMID 31586073]; KIF23 (BioGRID) [PMID 31586073]; KRAS (BioGRID) [PMID 27684187].
EPRS1 interacts with LAMP2 (BioGRID) [PMID 22939629]; LARP7 (BioGRID) [PMID 26725010, 29845934]; LARS1 (IntAct/BioGRID/HPRD) [PMID 10913161, 12729910, 22863883, 22939629, 26344197, 27684187 and 4 more]; LGALS9 (BioGRID) [PMID 31995728]; LGR4 (BioGRID) [PMID 24639526]; LINC01554 (BioGRID) [PMID 30809309]; LMBR1L (BioGRID) [PMID 31073040]; LOXL2 (BioGRID) [PMID 31409639]; LRPPRC (BioGRID) [PMID 31536960]; LRRC31 (BioGRID) [PMID 33005030]; LRRC47 (BioGRID) [PMID 22863883]; LRRFIP1 (BioGRID) [PMID 22863883]; LRRK2 (IntAct/BioGRID) [PMID 17400507, 31046837]; MAP1B (BioGRID) [PMID 35777956]; MAP1LC3A (IntAct/BioGRID) [PMID 20562859, 22963397]; MAP3K14 (IntAct) [PMID 14743216]; MAP3K7 (IntAct) [PMID 14743216]; MAP4 (BioGRID) [PMID 35831314]; MAPK13 (IntAct) [PMID 19135240]; MAPT (IntAct) [PMID 26269332]; MARS1 (BioGRID/HPRD) [PMID 10913161, 12729910, 22939629, 26344197, 35831314]; MAT2A (BioGRID) [PMID 35831314]; MAT2B (BioGRID) [PMID 35831314]; MATR3 (BioGRID) [PMID 29511296]; MCC (IntAct/BioGRID) [PMID 17353931].
EPRS1 interacts with MEN1 (BioGRID) [PMID 35850772]; MEPCE (BioGRID) [PMID 29845934]; MIR1-1 (BioGRID) [PMID 28431233]; MIR1-2 (BioGRID) [PMID 28431233]; MIR106A (BioGRID) [PMID 28431233]; MIR106B (BioGRID) [PMID 28431233]; MIR107 (BioGRID) [PMID 28431233]; MIR10B (BioGRID) [PMID 28431233]; MIR122 (BioGRID) [PMID 28431233]; MIR128-1 (BioGRID) [PMID 28431233]; MIR128-2 (BioGRID) [PMID 28431233]; MIR138-1 (BioGRID) [PMID 28431233]; MIR138-2 (BioGRID) [PMID 28431233]; MIR140 (BioGRID) [PMID 28431233]; MIR141 (BioGRID) [PMID 28431233]; MIR143 (BioGRID) [PMID 28431233]; MIR145 (BioGRID) [PMID 28431233]; MIR155 (BioGRID) [PMID 28431233]; MIR15A (BioGRID) [PMID 28431233]; MIR15B (BioGRID) [PMID 28431233]; MIR16-1 (BioGRID) [PMID 28431233]; MIR16-2 (BioGRID) [PMID 28431233]; MIR17 (BioGRID) [PMID 28431233]; MIR18A (BioGRID) [PMID 28431233]; MIR18B (BioGRID) [PMID 28431233].
EPRS1 interacts with MIR199A1 (BioGRID) [PMID 28431233]; MIR199A2 (BioGRID) [PMID 28431233]; MIR19A (BioGRID) [PMID 28431233]; MIR19B1 (BioGRID) [PMID 28431233]; MIR19B2 (BioGRID) [PMID 28431233]; MIR200A (BioGRID) [PMID 28431233]; MIR200B (BioGRID) [PMID 28431233]; MIR200C (BioGRID) [PMID 28431233]; MIR205 (BioGRID) [PMID 28431233]; MIR206 (BioGRID) [PMID 28431233]; MIR20A (BioGRID) [PMID 28431233]; MIR20B (BioGRID) [PMID 28431233]; MIR21 (BioGRID) [PMID 28431233]; MIR214 (BioGRID) [PMID 28431233]; MIR221 (BioGRID) [PMID 28431233]; MIR222 (BioGRID) [PMID 28431233]; MIR25 (BioGRID) [PMID 28431233]; MIR29A (BioGRID) [PMID 28431233]; MIR29B1 (BioGRID) [PMID 28431233]; MIR29B2 (BioGRID) [PMID 28431233]; MIR29C (BioGRID) [PMID 28431233]; MIR31 (BioGRID) [PMID 28431233]; MIR34A (BioGRID) [PMID 28431233]; MIR34B (BioGRID) [PMID 28431233]; MIR34C (BioGRID) [PMID 28431233].
EPRS1 interacts with MIR363 (BioGRID) [PMID 28431233]; MIR429 (BioGRID) [PMID 28431233]; MIR451A (BioGRID) [PMID 28431233]; MIR7-2 (BioGRID) [PMID 28431233]; MIR7-3 (BioGRID) [PMID 28431233]; MIR9-1 (BioGRID) [PMID 28431233]; MIR9-2 (BioGRID) [PMID 28431233]; MIR9-3 (BioGRID) [PMID 28431233]; MIR92A1 (BioGRID) [PMID 28431233]; MIR92A2 (BioGRID) [PMID 28431233]; MIR93 (BioGRID) [PMID 28431233]; MIR98 (BioGRID) [PMID 28431233]; MIRLET7A1 (BioGRID) [PMID 28431233]; MIRLET7A2 (BioGRID) [PMID 28431233]; MIRLET7A3 (BioGRID) [PMID 28431233]; MIRLET7B (BioGRID) [PMID 28431233]; MIRLET7C (BioGRID) [PMID 28431233]; MIRLET7D (BioGRID) [PMID 28431233]; MIRLET7E (BioGRID) [PMID 28431233]; MIRLET7F1 (BioGRID) [PMID 28431233]; MIRLET7F2 (BioGRID) [PMID 28431233]; MIRLET7G (BioGRID) [PMID 28431233]; MIRLET7I (BioGRID) [PMID 28431233]; MKRN1 (BioGRID) [PMID 32460013]; MKRN2 (BioGRID) [PMID 32460013].
EPRS1 interacts with MOB3C (BioGRID) [PMID 37536630]; MST1R (IntAct/BioGRID) [PMID 35384245]; MYC (BioGRID) [PMID 29467282]; MYCN (BioGRID) [PMID 35013218]; MYO6 (BioGRID) [PMID 26950368]; MYZAP (HPRD) [PMID 16055720]; NAA40 (BioGRID) [PMID 33916271]; NAPA (IntAct) [PMID 28877994]; NAPG (IntAct) [PMID 28877994]; NARS1 (BioGRID) [PMID 22939629]; NCAPD3 (IntAct) [PMID 29028794]; NCAPH (BioGRID) [PMID 35271311]; NCAPH2 (IntAct) [PMID 29028794]; NCBP1 (BioGRID) [PMID 35831314]; NCL (BioGRID) [PMID 35831314]; NCLN (BioGRID) [PMID 26344197]; NDN (IntAct/BioGRID) [PMID 32529326]; NDRG3 (BioGRID) [PMID 35831314]; NEDD4 (BioGRID/HPRD) [PMID 16055720]; NELFCD (IntAct/BioGRID/HPRD) [PMID 16169070]; NFKB2 (IntAct) [PMID 14743216]; NFKBIB (IntAct) [PMID 14743216]; NFKBIE (IntAct) [PMID 14743216]; NFX1 (BioGRID) [PMID 31059266]; NMD3 (BioGRID) [PMID 26344197].
EPRS1 interacts with NPM1 (IntAct/BioGRID) [PMID 30021884]; NR2C2 (BioGRID) [PMID 30463901]; NSRP1 (BioGRID) [PMID 35831314]; NT5DC3 (BioGRID) [PMID 35831314]; NTRK1 (BioGRID) [PMID 25921289]; NUDC (BioGRID) [PMID 35831314]; NUDT21 (HPRD) [PMID 16055720]; NXF1 (BioGRID) [PMID 22658674]; PABPC1 (BioGRID) [PMID 35831314]; PABPC4 (BioGRID) [PMID 35831314]; PABPN1 (BioGRID) [PMID 35831314]; PAGE4 (BioGRID) [PMID 32698014]; PAK4 (IntAct) [PMID 29100370]; PARS2 (BioGRID) [PMID 26344197, 31536960]; PCBP1 (BioGRID) [PMID 35102251]; PDCD11 (IntAct/BioGRID) [PMID 30021884]; PDHX (BioGRID) [PMID 31536960]; PDZD8 (BioGRID) [PMID 35271311]; PFKP (BioGRID) [PMID 22939629]; PHB1 (BioGRID) [PMID 27025967]; PHGDH (IntAct) [PMID 28877994]; PHLPP1 (BioGRID) [PMID 33397691]; PIH1D1 (BioGRID) [PMID 28515276]; PINK1 (BioGRID) [PMID 31300519]; PKN2 (IntAct/BioGRID) [PMID 26496610].
EPRS1 interacts with PLEKHA4 (BioGRID) [PMID 31091453]; PLEKHA7 (IntAct) [PMID 28877994]; PLS3 (BioGRID) [PMID 35831314]; PNMA2 (BioGRID) [PMID 33961781]; POLR2A (HPRD) [PMID 16055720]; POLR2B (HPRD) [PMID 16055720]; POLR2C (HPRD) [PMID 16055720]; POLR2E (HPRD) [PMID 16055720]; POLR2M (HPRD) [PMID 16055720]; POLR3A (HPRD) [PMID 16055720]; PPM1H (BioGRID) [PMID 35831314]; PPP6C (BioGRID) [PMID 27684187]; PRDX3 (BioGRID) [PMID 35831314]; PRKAR1A (BioGRID) [PMID 35831314]; PRKN (BioGRID) [PMID 32929329, 35256949, 35509820]; PRMT1 (BioGRID) [PMID 34728620]; PRPF19 (BioGRID) [PMID 35831314]; PRPF8 (BioGRID/HPRD) [PMID 16055720, 28515276]; PSMD10 (BioGRID) [PMID 35831314]; PSMD2 (BioGRID) [PMID 26344197]; PSPC1 (BioGRID) [PMID 35271311]; PTBP1 (BioGRID) [PMID 22863883]; PTCH1 (BioGRID) [PMID 26885983]; PTEN (BioGRID) [PMID 31685992]; QARS1 (IntAct/BioGRID/HPRD) [PMID 10913161, 12729910, 22939629, 26344197, 28514442, 33961781 and 1 more].
EPRS1 interacts with RAD18 (BioGRID) [PMID 27377895]; RAF1 (BioGRID) [PMID 36244648]; RAN (BioGRID) [PMID 35831314]; RAPGEF2 (HPRD) [PMID 16055720]; RARA (BioGRID) [PMID 30021884]; RARS1 (IntAct/BioGRID/HPRD) [PMID 9556618, 10913161, 12729910, 22939629, 26344197, 28514442 and 3 more]; RBBP6 (BioGRID) [PMID 32460013]; RBM39 (BioGRID) [PMID 28302793]; RBMX (HPRD) [PMID 10913161]; RECQL4 (BioGRID) [PMID 29229926]; RELA (IntAct) [PMID 14743216]; RELB (IntAct) [PMID 14743216]; RFC4 (BioGRID) [PMID 22863883]; RIN3 (IntAct/BioGRID) [PMID 32552912]; RIOK1 (BioGRID) [PMID 21081503]; RIPK3 (IntAct) [PMID 14743216]; RMC1 (IntAct/BioGRID) [PMID 33144569]; RNF113A (BioGRID) [PMID 35819319]; RNF123 (BioGRID) [PMID 29676528]; RNF126 (BioGRID) [PMID 26508657]; RNF144A (BioGRID) [PMID 29212245]; RNF2 (BioGRID) [PMID 24457600]; RNF7 (BioGRID) [PMID 35831314]; RNMT (BioGRID) [PMID 35831314]; RO60 (BioGRID) [PMID 35831314].
EPRS1 interacts with RPA1 (BioGRID) [PMID 24332808]; RPA2 (BioGRID) [PMID 24332808]; RPA3 (BioGRID) [PMID 24332808]; RPAP2 (HPRD) [PMID 16055720]; RPAP3 (HPRD) [PMID 16055720]; RPL13A (IntAct) [PMID 29028794]; RPL23A (BioGRID) [PMID 22863883]; RPL6 (BioGRID) [PMID 22939629]; RPLP0 (BioGRID) [PMID 35831314]; RPN1 (IntAct) [PMID 28877994]; RPN2 (BioGRID) [PMID 26344197]; RPRD1B (IntAct) [PMID 28877994]; RPS16 (BioGRID) [PMID 35271311]; RPS3 (BioGRID) [PMID 35831314]; RPS3A (BioGRID/HPRD) [PMID 16055720, 35831314]; RPS9 (BioGRID) [PMID 35831314]; RPSA (IntAct) [PMID 28877994]; RRBP1 (IntAct) [PMID 28877994]; RSPRY1 (IntAct) [PMID 28877994]; RUFY1 (BioGRID) [PMID 36282215]; RYBP (IntAct) [PMID 34316702]; S100A2 (BioGRID) [PMID 35831314]; SAFB (IntAct) [PMID 28877994]; SCPEP1 (BioGRID) [PMID 35831314]; SDC4 (IntAct) [PMID 28877994].
EPRS1 interacts with SDCBP (IntAct/BioGRID) [PMID 26186194, 28514442, 33961781]; SDHA (IntAct/BioGRID) [PMID 29128334]; SEC13 (IntAct) [PMID 28877994]; SEC23A (IntAct) [PMID 28877994]; SEC23B (IntAct) [PMID 28877994]; SEC24C (IntAct) [PMID 28877994]; SEH1L (IntAct) [PMID 28877994]; SEMA7A (IntAct) [PMID 28877994]; SEPHS1 (IntAct) [PMID 28877994]; SEPTIN10 (BioGRID) [PMID 34079125]; SEPTIN2 (IntAct) [PMID 28877994]; SEPTIN7 (IntAct) [PMID 28877994]; SERPINH1 (IntAct) [PMID 28877994]; SET (IntAct) [PMID 28877994]; SETD1A (IntAct) [PMID 28877994]; SF1 (IntAct) [PMID 28877994]; SF3B1 (BioGRID) [PMID 22939629]; SFPQ (IntAct) [PMID 28877994]; SGF29 (IntAct) [PMID 28877994]; SGTA (IntAct) [PMID 28877994]; SH3GL1 (IntAct) [PMID 28877994]; SH3KBP1 (IntAct) [PMID 28877994]; SHKBP1 (IntAct) [PMID 28877994]; SIPA1L3 (IntAct) [PMID 28877994]; SLBP (IntAct) [PMID 28877994].
EPRS1 interacts with SMARCB1 (IntAct) [PMID 30108113]; SMARCC1 (HPRD) [PMID 16055720]; SMN1 (IntAct) [PMID 28877994]; SMN2 (IntAct) [PMID 28877994]; SMTN (IntAct) [PMID 28877994]; SNAI1 (BioGRID) [PMID 29331416]; SND1 (BioGRID) [PMID 31536960]; SNRNP70 (IntAct) [PMID 28877994]; SNW1 (IntAct) [PMID 28877994]; SNX9 (IntAct) [PMID 28877994]; SOAT1 (IntAct/BioGRID) [PMID 29128334]; SOD1 (IntAct/BioGRID) [PMID 29128334]; SORBS1 (IntAct) [PMID 28877994]; SORBS2 (IntAct) [PMID 28877994]; SOX2 (BioGRID) [PMID 34732716]; SPDL1 (BioGRID) [PMID 30258100]; SPINT1 (IntAct) [PMID 28877994]; SPTAN1 (IntAct) [PMID 28877994]; SPTBN1 (IntAct) [PMID 28877994]; SQSTM1 (IntAct/BioGRID) [PMID 28877994, 30581152]; SRA1 (BioGRID) [PMID 35831314]; SRC (IntAct) [PMID 28877994]; SRRM2 (IntAct) [PMID 28877994]; SRRT (IntAct) [PMID 28877994]; SRSF10 (BioGRID) [PMID 22939629].
EPRS1 interacts with SRSF7 (HPRD) [PMID 16055720]; SSB (BioGRID) [PMID 35831314]; SSR1 (IntAct) [PMID 28877994]; STAU1 (BioGRID) [PMID 23125841]; STIP1 (BioGRID) [PMID 33239621]; STK38L (IntAct) [PMID 30108113]; STOM (BioGRID) [PMID 26344197]; STOML2 (IntAct) [PMID 28877994]; STON2 (IntAct) [PMID 28877994]; SUMO2 (BioGRID) [PMID 32786267]; SUZ12 (BioGRID) [PMID 24457600]; SYNCRIP (BIND/IntAct/DIP/BioGRID/HPRD) [PMID 15479637, 21220307, 22386318, 35831314]; TAB1 (IntAct/BioGRID) [PMID 21900206]; TAF15 (BioGRID) [PMID 35831314]; TAGLN (IntAct) [PMID 32774160]; TARS3 (BioGRID) [PMID 26344197]; TCP1 (BioGRID) [PMID 22939629, 35831314]; TES (BioGRID) [PMID 22863883]; TFE3 (IntAct/BioGRID) [PMID 17353931]; TGFB1 (BioGRID) [PMID 27684187]; THRAP3 (HPRD) [PMID 16055720]; TIPARP (BioGRID) [PMID 35439318]; TMEM41B (BioGRID) [PMID 30352685]; TMPO (BioGRID) [PMID 28902428]; TNFAIP8L1 (BioGRID) [PMID 35152003].
EPRS1 interacts with TOP3B (BioGRID) [PMID 34709727]; TP53 (BioGRID) [PMID 32807901]; TRAF2 (BioGRID) [PMID 35831314]; TRIM31 (BioGRID) [PMID 34650049]; TRIM50 (BioGRID) [PMID 28431233]; TRIM67 (BioGRID) [PMID 36215168]; TRMT1 (BioGRID) [PMID 22939629]; TRMT6 (BioGRID) [PMID 26344197]; TUBB (BioGRID) [PMID 22939629]; TXLNA (BioGRID) [PMID 22939629]; U2AF2 (BioGRID) [PMID 26641092]; UBA1 (BioGRID) [PMID 22939629]; UBQLN2 (BioGRID) [PMID 30442662]; UFL1 (BioGRID) [PMID 32807901]; URI1 (HPRD) [PMID 16055720]; USP22 (BioGRID) [PMID 35449157]; USP53 (BioGRID) [PMID 35654790]; VAT1 (BioGRID) [PMID 35831314]; VBP1 (BioGRID) [PMID 22939629]; VCAM1 (IntAct/BioGRID) [PMID 19738201, 22623428]; VDAC1 (IntAct/BioGRID) [PMID 29128334]; VIRMA (BioGRID) [PMID 29507755]; VPS25 (BioGRID) [PMID 22863883]; WBP2 (HPRD) [PMID 16055720]; WDR5 (BioGRID) [PMID 33022573, 33472061].
EPRS1 interacts with WWP2 (BioGRID) [PMID 31048545]; XPO1 (BioGRID) [PMID 22939629, 26344197]; YAP1 (BioGRID) [PMID 25796446]; YBX1 (BioGRID/HPRD) [PMID 16055720, 35831314]; YWHAZ (IntAct) [PMID 15161933]; ZC3H18 (BioGRID) [PMID 29298432]; ZDHHC5 (IntAct) [PMID 31402609]; ZNF598 (BioGRID) [PMID 28685749]; ZRANB1 (BioGRID) [PMID 35944360].
EPRS1 is in a complex with AIMP1 (IntAct/CORUM) [PMID 14681455, 16169847, 19131329, 32644155]; AIMP2 (IntAct/CORUM) [PMID 14681455, 16169847, 19131329, 32644155]; DARS1 (IntAct/CORUM) [PMID 14681455, 16169847, 19131329, 32644155]; EEF1E1 (IntAct/CORUM) [PMID 14681455, 16169847, 19131329, 32644155]; GAPDH (IntAct/CORUM) [PMID 14681455, 15479637, 22386318, 29152905]; IARS1 (IntAct/CORUM) [PMID 14681455, 16169847, 19131329, 32644155]; KARS1 (IntAct/CORUM) [PMID 14681455, 16169847, 19131329, 32644155]; LARS1 (IntAct/CORUM) [PMID 14681455, 16169847, 19131329, 32644155]; MARS1 (IntAct/CORUM) [PMID 14681455, 16169847, 19131329, 32644155]; QARS1 (IntAct/CORUM) [PMID 14681455, 16169847, 19131329, 32644155]; RARS1 (IntAct/CORUM) [PMID 14681455, 16169847, 19131329, 32644155]; RPL13A (IntAct/CORUM) [PMID 14681455, 15479637, 22386318, 29152905]; SYNCRIP (IntAct/CORUM) [PMID 14681455, 15479637, 22386318, 29152905].